Caiman crocodilus apaporiensis: curated Gene Ontology annotations
Source: UniProt-GOA
Evidence codes: ISS sequence or structural similarity

L-lactate dehydrogenase (NAD+) activity (molecular function, GO:0004459)
- LDHB (L-lactate dehydrogenase B chain): enables, ISS
- LDHA (L-lactate dehydrogenase A chain): enables, ISS
